Gene set: pkcepsilon
Species: Homo sapiens
Database: Harmonizome dataset GeneRIF Biological Term Annotations
Set type: biological term
Association: gene-biological term associations from literature-supported statements describing functions of genes
Measurement: association by literature curation

Genes (73):
ADAM17 PRKCE IL2 ESRRA MMP9 PLCG1 MIR146A AKT1 YWHAZ HSP90AB1 ATF2 GP6 MAPK8 GJA1 PDPK1 ITGA5 IL6 IRAK1 PRKACA STAT3 TP53 TJP1 NFKB1 FKBP1A EGF
ADAM12 ECE1 RHOA RETN NR3C1 APP PRKCB PPP3CA MME F2R SRC RELA TNFSF10 MIR21 YWHAQ TNF ACAN DGKQ RAF1 MMP2 VIM VASP NANOG PRKCZ BCL2
BAX CREB1 MYD88 PRKDC PRPH PRLR PDCD4 CSF2 RACK1 GSK3B CD44 PRKCH PRKCA PRKCD CAV1 TRPV1 SLC4A4 CLDN4 CDC42 IL32 CFTR TLR2 TLR4
